negative regulation of inhibitory synapse assembly
Homo sapiens, Gene Ontology annotations

Any process that stops, prevents or reduces the frequency, rate or extent of inhibitory synapse assembly.

Identifier: GO:1905703
Synonyms: down regulation of inhibitory synapse assembly; down regulation of inhibitory synapse formation; down-regulation of inhibitory synapse assembly; down-regulation of inhibitory synapse formation; downregulation of inhibitory synapse assembly; downregulation of inhibitory synapse formation
Parent terms: is a negative regulation of synapse assembly; is a regulation of inhibitory synapse assembly
Regulates: negatively regulates inhibitory synapse assembly
Aspect: biological process
Evidence codes: IEA electronic annotation; ISS sequence or structural similarity

Genes annotated directly (1):
- CBLN1 (cerebellin 1 precursor): involved in, ISS; IEA
